Gene list: HADHA
Species: Homo sapiens
Database: Enrichr library huMAP
Set type: proteins that physically interact with the named protein or belong to its complex
Resource: http://proteincomplexes.org/

Genes (14):
ATP5F1C RPLP2 RPS3A RPS25 RPL10 RPL10A RPL7 RPL11 RPS8 RPS3 PES1 RPS7 RPL14 RPS5
